Organism: Homo sapiens
Source: Probes & Drugs

Targets (4):
- HTR1A (5-hydroxytryptamine receptor 1A): cellular pActivity 7.33
- SLC6A2 (solute carrier family 6 member 2): cellular pActivity 7.47
- SLC6A3 (solute carrier family 6 member 3): cellular pActivity 5.74
- SLC6A4 (solute carrier family 6 member 4): cellular pActivity 7.25

Compound: PD181582
